Pyroptosome complex
Homo sapiens, Enrichr library Jensen COMPARTMENTS

Set type: proteins located in a subcellular compartment
Resource: http://compartments.jensenlab.org/

Genes (22):
AIM2, ARRB1, ATN1, BBOX1, BCKDHA, CASP1, CASP4, CTSB, HMGB1, IL18, IL1B, IRF1, MEFV, MVK, MYD88, NLRC4, NLRP12, NLRP3, PYCARD, RIPK1, TEP1, TLR4
